Organism: Xenopus laevis
Source: Alliance of Genome Resources disease annotations
Evidence codes: IEA electronic annotation

Associated genes (75):
- sell.S (selectin L S homeolog): implicated via orthology, IEA based on SELL (Hsa)
- il10.L (interleukin 10 L homeolog): implicated via orthology, IEA based on IL10 (Hsa)
- chrna7.S (cholinergic receptor, nicotinic alpha 7 S homeolog): marker via orthology, IEA based on CHRNA7 (Hsa)
- fgf7.S (fibroblast growth factor 7 S homeolog): marker via orthology, IEA based on FGF7 (Hsa)
- tnf.S (tumor necrosis factor S homeolog): implicated via orthology, IEA based on TNF (Hsa)
- duox2.L (dual oxidase 2 L homeolog): marker via orthology, IEA based on DUOX2 (Hsa)
- prf1.L (perforin 1 L homeolog): implicated via orthology, IEA based on PRF1 (Hsa)
- f2.S (coagulation factor II, thrombin S homeolog): marker via orthology, IEA based on F2 (Hsa)
- apoa4.S (apolipoprotein A4 S homeolog): marker via orthology, IEA based on APOA4 (Hsa)
- gpx1.L (glutathione peroxidase 1 L homeolog): marker via orthology, IEA based on GPX1 (Hsa)
- adipoq.L (adiponectin, C1Q and collagen domain containing L homeolog): marker via orthology, IEA based on ADIPOQ (Hsa)
- il21r.L (interleukin 21 receptor L homeolog): implicated via orthology, IEA based on IL21R (Hsa)
- aqp7.L (aquaporin 7 L homeolog): marker via orthology, IEA based on AQP7 (Hsa)
- fga.S (fibrinogen alpha chain S homeolog): marker via orthology, IEA based on FGA (Hsa)
- kdr.L (kinase insert domain receptor L homeolog): marker via orthology, IEA based on KDR (Hsa)
- ifng.S (interferon gamma S homeolog): marker via orthology, IEA based on IFNG (Hsa)
- cldn1.S (claudin 1 S homeolog): implicated via orthology, IEA based on CLDN1 (Hsa)
- gstm1.S (glutathione S-transferase mu 1 S homeolog): implicated via orthology, IEA based on GSTM1 (Hsa)
- vegfa.S (vascular endothelial growth factor A S homeolog): marker via orthology, IEA based on VEGFA (Hsa)
- kdr.S (kinase insert domain receptor S homeolog): marker via orthology, IEA based on KDR (Hsa)
- gpx1.S (glutathione peroxidase 1 S homeolog): marker via orthology, IEA based on GPX1 (Hsa)
- ocln.L (occludin L homeolog): implicated via orthology, IEA based on OCLN (Hsa)
- alpi.L (alkaline phosphatase, intestinal, gene 1 L homeolog): marker via orthology, IEA based on ALPI (Hsa)
- apln.L (apelin L homeolog): marker via orthology, IEA based on APLN (Hsa)
- sell.L (selectin L L homeolog): implicated via orthology, IEA based on SELL (Hsa)
- mki67.S (marker of proliferation Ki-67 S homeolog): implicated via orthology, IEA based on MKI67 (Hsa)
- alpi.2.L (alkaline phosphatase, intestinal, gene 2 L homeolog): marker via orthology, IEA based on ALPI (Hsa)
- ifng.L (interferon gamma L homeolog): marker via orthology, IEA based on IFNG (Hsa)
- adipoq.S (adiponectin, C1Q and collagen domain containing S homeolog): marker via orthology, IEA based on ADIPOQ (Hsa)
- mki67.L (marker of proliferation Ki-67 L homeolog): implicated via orthology, IEA based on MKI67 (Hsa)
- mbl2.L (mannose binding lectin 2 L homeolog): implicated via orthology, IEA based on MBL2 (Hsa)
- fut2.L (fucosyltransferase 2 (H blood group) L homeolog): implicated via orthology, IEA based on FUT2 (Hsa)
- f2.L (coagulation factor II, thrombin L homeolog): marker via orthology, IEA based on F2 (Hsa)
- bglap.S (bone gamma-carboxyglutamate protein S homeolog): marker via orthology, IEA based on BGLAP (Hsa)
- stat3.L (signal transducer and activator of transcription 3 gene 1 L homeolog): implicated via orthology, IEA based on STAT3 (Hsa)
- chrna7.L (cholinergic receptor, nicotinic alpha 7 L homeolog): marker via orthology, IEA based on CHRNA7 (Hsa)
- apln.S (apelin S homeolog): marker via orthology, IEA based on APLN (Hsa)
- col6a3.L (collagen type VI alpha 3 chain L homeolog): marker via orthology, IEA based on COL6A3 (Hsa)
- f13a1.L (coagulation factor XIII, A1 polypeptide L homeolog): marker via orthology, IEA based on F13A1 (Hsa)
- crp.L (C-reactive protein, pentraxin-related L homeolog): marker via orthology, IEA based on CRP (Hsa)
- jak2.L (Janus kinase 2 (a protein tyrosine kinase) L homeolog): implicated via orthology, IEA based on JAK2 (Hsa)
- gstt1.L (glutathione S-transferase theta 1 L homeolog): implicated via orthology, IEA based on GSTT1 (Hsa)
- il10.S (interleukin 10 S homeolog): implicated via orthology, IEA based on IL10 (Hsa)
- ptpn22.L (protein tyrosine phosphatase non-receptor type 22 L homeolog): implicated via orthology, IEA based on PTPN22 (Hsa)
- f13a1.S (coagulation factor XIII, A1 polypeptide S homeolog): marker via orthology, IEA based on F13A1 (Hsa)
- vipr1.L (vasoactive intestinal peptide receptor 1 L homeolog): marker via orthology, IEA based on VIPR1 (Hsa)
- slc22a5.L (solute carrier family 22 member 5 L homeolog): implicated via orthology, IEA based on SLC22A5 (Hsa)
- fgf7.L (fibroblast growth factor 7 L homeolog): marker via orthology, IEA based on FGF7 (Hsa)
- il6.S (interleukin 6 S homeolog): implicated via orthology, IEA based on IL6 (Hsa)
- esr2.L (estrogen receptor 2 L homeolog): marker via orthology, IEA based on ESR2 (Hsa)
- pbrm1.L (polybromo 1 L homeolog): marker via orthology, IEA based on PBRM1 (Hsa)
- vegfa.L (vascular endothelial growth factor A L homeolog): marker via orthology, IEA based on VEGFA (Hsa)
- slc11a1.L (solute carrier family 11 member 1 L homeolog): implicated via orthology, IEA based on SLC11A1 (Hsa)
- fut2.S (fucosyltransferase 2 (H blood group) S homeolog): implicated via orthology, IEA based on FUT2 (Hsa)
- ocln.S (occludin S homeolog): implicated via orthology, IEA based on OCLN (Hsa)
- cd40.L (CD40 molecule, TNF receptor superfamily member 5 L homeolog): implicated via orthology, IEA based on CD40 (Hsa) | marker via orthology, IEA based on CD40 (Hsa)
- cyp3a5.L (cytochrome P450 family 3 subfamily A member 5 L homeolog): marker via orthology, IEA based on CYP3A5 (Hsa)
- vipr1.S (vasoactive intestinal peptide receptor 1 S homeolog): marker via orthology, IEA based on VIPR1 (Hsa)
- il6.L (interleukin 6 L homeolog): implicated via orthology, IEA based on IL6 (Hsa)
- col6a3.S (collagen type VI alpha 3 chain S homeolog): marker via orthology, IEA based on COL6A3 (Hsa)
- cldn1.L (claudin 1 L homeolog): implicated via orthology, IEA based on CLDN1 (Hsa)
- duox2.S (dual oxidase 2 S homeolog): marker via orthology, IEA based on DUOX2 (Hsa)
- bpi.4.L (bactericidal permeability increasing protein, gene 4 L homeolog): implicated via orthology, IEA based on BPI (Hsa)
- apoa4.L (apolipoprotein A4 L homeolog): marker via orthology, IEA based on APOA4 (Hsa)
- tnf.L (tumor necrosis factor L homeolog): implicated via orthology, IEA based on TNF (Hsa)
- gc.S (group-specific component (vitamin D binding protein) S homeolog): implicated via orthology, IEA based on GC (Hsa)
- crp.2.S (C-reactive protein, pentraxin-related, gene 2 S homeolog): marker via orthology, IEA based on CRP (Hsa)
- il21r.S (interleukin 21 receptor S homeolog): implicated via orthology, IEA based on IL21R (Hsa)
- crp.2.L (C-reactive protein, pentraxin-related, gene 2 L homeolog): marker via orthology, IEA based on CRP (Hsa)
- aqp7.S (aquaporin 7 S homeolog): marker via orthology, IEA based on AQP7 (Hsa)
- lrrk2.L (leucine-rich repeat kinase 2 L homeolog): implicated via orthology, IEA based on LRRK2 (Hsa)
- crp.4.L (C-reactive protein, pentraxin-related, gene 4 L homeolog): marker via orthology, IEA based on CRP (Hsa)
- fga.L (fibrinogen alpha chain L homeolog): marker via orthology, IEA based on FGA (Hsa)
- cd40.S (CD40 molecule, TNF receptor superfamily member 5 S homeolog): marker via orthology, IEA based on CD40 (Hsa) | implicated via orthology, IEA based on CD40 (Hsa)
- jak2.S (Janus kinase 2 (a protein tyrosine kinase) S homeolog): implicated via orthology, IEA based on JAK2 (Hsa)

Further genes annotated to more specific terms (2):
- serpina1.S (serpin peptidase inhibitor, clade A (alpha-1 antiproteinase, antitrypsin), member 1 S homeolog)
- serpina1.L (serpin peptidase inhibitor, clade A (alpha-1 antiproteinase, antitrypsin), member 1 L homeolog)

Disease: Crohn's disease
An intestinal disease that involves inflammation located in intestine.
Identifier: DOID:8778
Synonyms: Crohn's disease of colon; Crohn's disease of large bowel; Crohn's enteritis; Crohn disease; Crohns disease; granulomatous colitis
Parent terms: is a inflammatory bowel disease
Child terms with annotated genes: ileitis (2)
